microRNA set: astrocyte activation
Species: Homo sapiens
Database: miEAA, miRPathDB GO Biological process mature

microRNAs (1):
hsa-miR-125b-5p
